Organism: Homo sapiens
Source: miEAA, miRPathDB GO Cellular component mature

microRNAs (13):
hsa-miR-324-3p, hsa-miR-6828-3p, hsa-miR-766-3p, hsa-miR-16-5p, hsa-miR-744-5p, hsa-miR-1180-3p, hsa-miR-186-5p, hsa-miR-100-5p, hsa-miR-505-5p, hsa-miR-92a-3p, hsa-miR-4433a-5p, hsa-miR-615-3p, hsa-miR-652-3p

microRNA set: cytosolic large ribosomal subunit
